GO term: alpha-1,4-mannosyltransferase activity
Species: Nakaseomyces glabratus CBS 138
Database: Gene Ontology annotations
Description: Catalysis of the transfer of a mannose residue to an oligosaccharide, forming an alpha-(1->4) linkage.
Identifier: GO:0051751
Parent terms: is a mannosyltransferase activity
Aspect: molecular function
Evidence codes: IEA electronic annotation

Genes annotated directly (1):
- GPI14 (glycosylphosphatidylinositol-alpha 1,4 mannosyltransferase I): enables, IEA
